Adult Undifferentiated Pleomorphic Sarcoma
Homo sapiens, Harmonizome dataset DisGeNET Gene-Disease Associations

Link: https://www.disgenet.org/browser/0/1/0/C0279546
Set type: disease
Association: gene-disease associations curated from genetic association studies
Measurement: genetic association by data aggregation from genome-wide association and other genetic association studies

Genes (26):
- ABCC1 (ATP binding cassette subfamily C member 1 (ABCC1 blood group))
- AMPD2 (adenosine monophosphate deaminase 2)
- CD163 (CD163 molecule)
- CDKN2A (cyclin dependent kinase inhibitor 2A)
- CTLA4 (cytotoxic T-lymphocyte associated protein 4)
- EPAS1 (endothelial PAS domain protein 1)
- EWSR1 (EWS RNA binding protein 1)
- EZR (ezrin)
- FGFR3 (fibroblast growth factor receptor 3)
- HIF1A (hypoxia inducible factor 1 subunit alpha)
- HMBS (hydroxymethylbilane synthase)
- IDH1 (isocitrate dehydrogenase (NADP(+)) 1)
- IGF1R (insulin like growth factor 1 receptor)
- IGF2 (insulin like growth factor 2)
- LMNA (lamin A/C)
- MAGEA3 (MAGE family member A3)
- MDM2 (MDM2 proto-oncogene)
- MET (MET proto-oncogene, receptor tyrosine kinase)
- NTSR1 (neurotensin receptor 1)
- PDGFRA (platelet derived growth factor receptor alpha)
- PRDM10 (PR/SET domain 10)
- STAT3 (signal transducer and activator of transcription 3)
- TP53 (tumor protein p53)
- UBASH3A (ubiquitin associated and SH3 domain containing A)
- WWTR1 (WW domain containing transcription regulator 1)
- YAP1 (Yes1 associated transcriptional regulator)
